Organism: Mus musculus
Source: miEAA, GO Annotations indirect mature

microRNAs (30):
- mmu-miR-466l-3p
- mmu-miR-804
- mmu-miR-466c-3p
- mmu-miR-466o-3p
- mmu-miR-466b-3p
- mmu-miR-501-5p
- mmu-miR-466f-3p
- mmu-miR-466i-3p
- mmu-miR-466a-3p
- mmu-miR-3065-5p
- mmu-miR-362-5p
- mmu-miR-467f
- mmu-miR-362-3p
- mmu-miR-466n-3p
- mmu-miR-329-3p
- mmu-miR-1b-5p
- mmu-miR-3082-5p
- mmu-miR-466m-3p
- mmu-miR-467g
- mmu-miR-297b-3p
- mmu-miR-669f-3p
- mmu-miR-466e-3p
- mmu-miR-1199-5p
- mmu-miR-690
- mmu-miR-3089-5p
- mmu-miR-665-3p
- mmu-miR-669m-3p
- mmu-miR-1195
- mmu-miR-466d-3p
- mmu-miR-466p-3p

microRNA set: fibronectin fibril organization (GO:1905590)
